Phenotype: abolished protein kinase activity during cellular response to hydroxyurea
Species: Schizosaccharomyces pombe
Database: PomBase single-locus phenotype annotations
Description: A molecular function phenotype in which a protein kinase activity is absent during a cellular response to hydroxyurea.
Identifier: FYPO:0006440
Synonyms: abolished protein kinase activity during cellular response to HU; protein kinase activity abolished during cellular response to hydroxyurea
Parent terms: is a abolished protein kinase activity

Genes whose perturbation gives this phenotype (3):
- rad3 (ATR checkpoint kinase Rad3): rad3delta (deletion, Western blot assay) PMID:11715017
- mrc1 (claspin): mrc1delta (deletion, Western blot assay) PMID:11715016; mrc1delta (deletion, Western blot assay) PMID:11715017
- cds1 (replication checkpoint kinase cds1): cds1-T328A (amino_acid_mutation, Not assayed or wild type, Enzyme assay data) PMID:16618806; cds1-T8A,T11A (amino_acid_mutation, Not assayed or wild type, Enzyme assay data) PMID:16618806; cds1-T332A (amino_acid_mutation, Not assayed or wild type, Enzyme assay data) PMID:16618806; 4 more
